microRNA set: CGCUUCG
Species: Homo sapiens
Database: miEAA, miRBase Seed family mature

microRNAs (1):
hsa-miR-10392-5p
